GO term: regulation of protein catabolic process in the vacuole
Species: Arabidopsis thaliana
Database: Gene Ontology annotations
Description: Any process that modulates the frequency, rate or extent of protein catabolic process in the vacuole.
Identifier: GO:1904350
Parent terms: is a regulation of protein catabolic process
Regulates: regulates protein catabolic process in the vacuole
Aspect: biological process
Evidence codes: IGI genetic interaction

Genes annotated directly (2):
- AT3G27090 (DCD (Development and Cell Death) domain protein): acts upstream of or within, IGI with FYPP3, AT3G27090, AT5G42050 PMID:34618941
- AT5G42050 (DCD (Development and Cell Death) domain protein): acts upstream of or within, IGI with AT5G42050 PMID:34618941
